# regulation of T cell proliferation (GO:0042129)

Organism: Homo sapiens
Source: miEAA, GO Annotations indirect mature

microRNAs (134):
hsa-let-7a-5p, hsa-let-7b-5p, hsa-let-7c-5p, hsa-let-7d-5p, hsa-let-7e-5p, hsa-let-7f-5p, hsa-let-7g-5p, hsa-let-7i-5p, hsa-miR-1228-3p, hsa-miR-1252-3p, hsa-miR-1277-5p, hsa-miR-128-3p, hsa-miR-1468-3p, hsa-miR-15a-5p, hsa-miR-15b-5p, hsa-miR-16-5p, hsa-miR-1827, hsa-miR-190a-3p, hsa-miR-193a-3p, hsa-miR-193b-3p, hsa-miR-195-5p, hsa-miR-19a-3p, hsa-miR-19b-3p, hsa-miR-202-3p, hsa-miR-205-5p,
hsa-miR-211-3p, hsa-miR-2114-3p, hsa-miR-2115-5p, hsa-miR-214-3p, hsa-miR-2467-5p, hsa-miR-2681-5p, hsa-miR-26b-5p, hsa-miR-299-3p, hsa-miR-302b-5p, hsa-miR-302d-5p, hsa-miR-3121-3p, hsa-miR-3123, hsa-miR-3127-3p, hsa-miR-3188, hsa-miR-3200-5p, hsa-miR-335-5p, hsa-miR-342-3p, hsa-miR-34b-3p, hsa-miR-3614-5p, hsa-miR-3619-5p, hsa-miR-3662, hsa-miR-3667-5p, hsa-miR-3670, hsa-miR-369-3p, hsa-miR-374a-5p,
hsa-miR-374b-5p, hsa-miR-3909, hsa-miR-3925-5p, hsa-miR-3927-3p, hsa-miR-3929, hsa-miR-3975, hsa-miR-410-3p, hsa-miR-424-3p, hsa-miR-424-5p, hsa-miR-4252, hsa-miR-4267, hsa-miR-4316, hsa-miR-4451, hsa-miR-4458, hsa-miR-4478, hsa-miR-4480, hsa-miR-4500, hsa-miR-451b, hsa-miR-4636, hsa-miR-4649-3p, hsa-miR-4696, hsa-miR-4698, hsa-miR-4722-3p, hsa-miR-4722-5p, hsa-miR-4724-5p,
hsa-miR-4768-3p, hsa-miR-4780, hsa-miR-4793-3p, hsa-miR-485-5p, hsa-miR-495-5p, hsa-miR-497-5p, hsa-miR-500b-3p, hsa-miR-5011-5p, hsa-miR-508-5p, hsa-miR-548aj-5p, hsa-miR-548aw, hsa-miR-548f-5p, hsa-miR-548g-5p, hsa-miR-548x-5p, hsa-miR-556-5p, hsa-miR-5680, hsa-miR-5692b, hsa-miR-5692c, hsa-miR-5696, hsa-miR-579-3p, hsa-miR-596, hsa-miR-6072, hsa-miR-6500-3p, hsa-miR-6501-3p, hsa-miR-6510-5p,
hsa-miR-6512-3p, hsa-miR-656-3p, hsa-miR-664b-3p, hsa-miR-665, hsa-miR-6720-5p, hsa-miR-6727-3p, hsa-miR-6736-3p, hsa-miR-6752-3p, hsa-miR-6756-3p, hsa-miR-6769a-3p, hsa-miR-6801-3p, hsa-miR-6808-5p, hsa-miR-6810-3p, hsa-miR-6823-3p, hsa-miR-6831-5p, hsa-miR-6832-5p, hsa-miR-6838-5p, hsa-miR-6846-3p, hsa-miR-6849-3p, hsa-miR-6852-3p, hsa-miR-6884-3p, hsa-miR-6884-5p, hsa-miR-6891-3p, hsa-miR-6893-5p, hsa-miR-711,
hsa-miR-7160-5p, hsa-miR-744-5p, hsa-miR-761, hsa-miR-766-3p, hsa-miR-7703, hsa-miR-940, hsa-miR-9500, hsa-miR-96-3p, hsa-miR-98-5p
